# Stage IV Skin Melanoma

Organism: Homo sapiens
Source: DisGeNET, all sources
Class: Neoplastic Process

Score 0.3 or more (7):
ADAM10, ADAM12, ADAM18, ADAM7, ADAM28, ADAM29, ADAM33

Score 0.1 to 0.3 (1):
BRAF

Score below 0.1, mostly text-mined (37):
- IL2 (interleukin 2)
- CTLA4 (cytotoxic T-lymphocyte associated protein 4)
- NRAS (NRAS proto-oncogene, GTPase)
- CD274 (CD274 molecule)
- SMUG1 (single-strand-selective monofunctional uracil-DNA glycosylase 1)
- TYR (tyrosinase)
- XIAP (X-linked inhibitor of apoptosis)
- BMP2 (bone morphogenetic protein 2)
- CTAG1B (cancer/testis antigen 1B)
- PTK2B (protein tyrosine kinase 2 beta)
- MLANA (melan-A)
- HLA-A (major histocompatibility complex, class I, A)
- HLA-DOA (major histocompatibility complex, class II, DO alpha)
- HRAS (HRas proto-oncogene, GTPase)
- IL10 (interleukin 10)
- MCL1 (MCL1 apoptosis regulator, BCL2 family member)
- NCAM1 (neural cell adhesion molecule 1)
- NT5E (5'-nucleotidase ecto)
- SLC25A3 (solute carrier family 25 member 3)
- MAP2K1 (mitogen-activated protein kinase kinase 1)
- MAP2K7 (mitogen-activated protein kinase kinase 7)
- REG1A (regenerating family member 1 alpha)
- S100A1 (S100 calcium binding protein A1)
- S100B (S100 calcium binding protein B)
- SRF (serum response factor)
- TRBV20OR9-2 (T cell receptor beta variable 20/OR9-2 (non-functional))
- TGM2 (transglutaminase 2)
- PTPRU (protein tyrosine phosphatase receptor type U)
- SGSM3 (small G protein signaling modulator 3)
- RNF123 (ring finger protein 123)
- BIRC7 (baculoviral IAP repeat containing 7)
- CTAG1A (cancer/testis antigen 1A)
- RTL1 (retrotransposon Gag like 1)
- LINC01194 (long independently transcribed non-coding RNA 1194)
- MIR137 (microRNA 137)
- MIR29C (microRNA 29c)
- LOC110806263

UMLS: C1321872
